# facioscapulohumeral muscular dystrophy 1

Organism: Homo sapiens
Source: Rat Genome Database disease ontology annotations
Evidence codes: EXP inferred from experiment; IAGP association of genotype and phenotype

A facioscapulohumeral muscular dystrophy that has material basis in contraction of the D4Z4 macrosatellite repeat in the subtelomeric region of chromosome 4q35.

Genes annotated directly (2):
- FRG1 (FSHD region gene 1): EXP from CTD
- SMCHD1 (structural maintenance of chromosomes flexible hinge domain containing 1): IAGP from ClinVar PMID:25741868

Identifier: DOID:0111192
Synonyms: facioscapulohumeral muscular dystrophy 1A; facioscapulohumeral muscular dystrophy, infantile; facioscapulohumeral muscular dystrophy, type 1; facioscapulohumeral muscular dystrophy, type 1a; FSHD1; FSHD1A
Parent terms: is a facioscapulohumeral muscular dystrophy
